myo1c
Homo sapiens, Harmonizome dataset GeneRIF Biological Term Annotations

myosin IC. This gene encodes a member of the unconventional myosin protein family, which are actin-based molecular motors. The protein is found in the cytoplasm, and one isoform with a unique N-terminus is also found in the nucleus. The nuclear isoform associates with RNA polymerase I and II and functions in transcription initiation. The mouse ortholog of this protein also functions in intracellular vesicle transport to the plasma membrane. Multiple transcript variants encoding different isoforms have been found for this gene. The related gene myosin IE has been referred to as myosin IC in the literature, but it is a distinct locus on chromosome 19. [provided by RefSeq, Jul 2008] (NCBI Entrez Gene Database, 4641)

Set type: biological term
Association: gene-biological term associations from literature-supported statements describing functions of genes
Measurement: association by literature curation

Genes (7):
- CALM1 (calmodulin 1)
- INS (insulin)
- KAT6B (lysine acetyltransferase 6B)
- KDR (kinase insert domain receptor)
- KIRREL1 (kirre like nephrin family adhesion molecule 1)
- MYO1C (myosin IC)
- MYO1F (myosin IF)
